HuBMAP ASCT+B Annotations
Organism: Homo sapiens
Source: Harmonizome
Anatomical structure and cell type biomarker annotations from the HuBMAP ASCT+B tables

Eye_CT2_Horizontal Cell: CALB1, LHX1, ONECUT1, ONECUT2
Brain_CT2_Chrp 80: HS3ST3A1
Brain_CT2_Chrp 77: FOLR1, SERPINF1
Brain_CT2_Chrp 79: ABCA4, POU2AF1, TRPV4
Brain_CT2_Chrp 76: PLP1, ST18
Brain_CT2_Chrp 78: CRYBG1, POU2AF1
Brain_CT2_Chrp 82: GPNMB, TTR
Brain_CT2_Chrp 81: C1QTNF5, HPD
Skin_CT1_Neuron: CRCP
Small intestine_CT1_mast cell: HDC, KIT, MCPH1
Brain_CT2_CA4 198: COL5A2, CTXND1, EYS
Brain_CT2_CA4 192: ATP10A, CASR, ITGA4
Brain_CT2_CA4 194: BBLN, HOPX, RPL26
Brain_CT2_CA4 193: HHIP, SCGN, SLC47A1
Brain_CT2_CA4 195: COL5A2, HHIP, ITGA4, NPNT
Small intestine_CT1_innate lyphoid cell: IL7R, KIT, KLRB1
Brain_CT2_CA4 196: ITGA4
Brain_CT2_Inh L1 SST DEFB108B: NDST4, SYT10
Palatine tonsil_CT1_blood vessel endothelial cell: PECAM1
Spleen_CT1_CD4+ Memory T Cell: CD27, CD4
Large intestine_CT1_arteriole endothelium: CD34, CD36, PECAM1
Brain_CT2_CA4 191: NTS, ST18
Brain_CT2_MSN 221: DRD2
Kidney_CT1_Proximal Tubule Epithelial Cell Segment 1: PRODH2, SLC22A6, SLC22A8, SLC34A1, SLC5A12, SLC5A2
Brain_CT2_DLIT 152: PLA2G4A, STK32B
Brain_CT2_MSN 427: GABRG1, ISL1
Large intestine_CT1_interstitial cell of Cajal: CD34, KIT
Peripheral nervous system_CT4_lumbar ganglion TH neuron: TH
Brain_CT2_MGE 259: ABTB3, ANOS1
Peripheral nervous system_CT3_pelvic ganglion nNOS neuron: NOS1
